Gene list: PMC4028079-12864 2013 7037 MOESM8 ESM.xlsx-Final overlap-GWE-GWL MASTL
Species: Homo sapiens
Database: Enrichr library Rummagene kinases
Study: PMC4028079
Set type: gene sets mined from supplementary tables of open-access papers
Resource: https://rummagene.com/

Genes (355):
RNF130 AK5 SFPQ PGM1 TRAK2 LARP1 XRCC5 HNRNPA0 AGPAT5 KLC1 RPL31 DNAJB2 PSMB7 WNT6 SPARC DYNC1I2 KHDRBS1 CXCR4 BRINP1 IMMT WWC1 GOLGA5 ATIC COX5B PAPOLA
SRSF4 TM2D1 IK SNRPGP15 NDUFA2 CHMP3 GAPVD1 MAL MARCKSL1 HSDL2 TUBA4A DDX41 NREP STOM EEF1B2 DGUOK MGAT5 DMXL1 SEC16A HSP90AA1 PHC2 PIGK NCKAP1 SLC20A1 USP33
BAG5 ASAH1 PBX3 SUCLG1 WDR12 TSN GNG5 RPF1 FNBP1 FAHD2B CHN1 MACROH2A1 RABGGTB ETF1 UBE2E3 NR3C1 MTUS1 RPL37A HSPD1 IPO13 ZMYM4 NDFIP1 EPS15 FAM53C WARS1
LANCL1 TSC1 LEPROT HNRNPH1 CLASP1 DYNC1H1 ZNF189 ACTR3 STXBP1 EDF1 SLC25A12 YTHDC2 HSD17B4 BRD8 PSMB2 UQCRHL SPAG16 MOB4 ALAD UQCRQ CYP46A1 NDUFA8 HNRNPAB AAK1 TNKS
CAP1 PUM1 GAD1 CHGA ERBB4 PTPRF LAPTM5 HARS1 DPYSL3 HSPA5 PTGDS DDX18 SPTAN1 PAM GRIA1 EML1 RBBP4 NCDN BZW1 SF3B1 TXN NHP2 PURA DBI RPS14
MEAF6 PJA2 KLHL3 BCS1L NELFB SCP2 AKR1A1 PCBP1 KDM3B KCMF1 RALB PANK3 R3HDM1 PPP2CA SEPTIN10 CSNK1A1 OLFM1 CMPK1 SNRPG SLC31A2 UROD CYFIP2 MZT2B TGFA HINT1
NFU1 CNOT7 BIN1 CKB SLIT3 METTL5 TEX261 CLTB APC SURF1 MAN2A1 DNM1 FN1 HSPA9 JAG2 GNPDA1 SEMA4C ZEB2 SLC2A1 JADE2 PIK3R3 DLC1 SERBP1 BRD3 GLRX5
LPAR1 EVL TCERG1 SQSTM1 PLPP3 ANXA6 ARHGEF4 GNG5B CTSB HNRNPA3 SETD3 RAD23B WIPF1 DHCR24 HIBCH ASNSD1 MAPK9 MAP4K4 ITGAV ACADM COQ10B RPL7A OLA1 PPP2R5C DNAJC6
TLK1 JAK1 IDH1 STAMBP TTC1 HPCA RANBP2 PLEKHB2 RABGAP1 PDE4B ARPC5L AK1 TMSB10 EIF5 RNF14 UBR7 SETSIP ATP6V0B PAX8 ANGPTL2 SUMO1 ELAVL4 GSN MTMR9 ZC3H15
MATR3 NRDC RAB14 TGOLN2 EBNA1BP2 CALM1 YARS1 SP3 SPOCK1 ST3GAL5 RNF103 ATOX1 UNC50 FAHD2A CTNNA1 FBXO41 EIF3I ZNF638 USP1 GM2A SRP19 IMP4 ARPC2 RPL37AP8 MSRA
TIMCC CDO1 TUSC3 EGR1 RPL12 STAT1 VDAC1 UBE2D2 GNG10 NDUFB3 RIMS3 FGF1 CLINT1 RETREG2 ECPAS ITPK1 GCC2 STARD7 DICER1 DDX24 CD74 HSPE1 DYSF PPP2R2B YBX1
DNAJB4 TAF7 PABPC4 CCT7 RPS8 SKP1 CTNNA2 SET NFE2L2 PSD3 SRSF11 DNAJC8 MOAP1 YY1 MACF1 PPP6C CAMLG SSB NDUFB1 JUN RNF220 CANX TNS1 PRKACB RAB3GAP1
GLS PEF1 COL9A2 MTX2 HSP90AA4P OSBPL9 FDFT1 DARS1 DUSP1 PTP4A2 RPS6KA5 ATP5IF1 TUBB4B FOXJ3 DCTN1 TMED9 MAT2B ABCA1 RNF11 AP3S1 ZMPSTE24 RRAGC RACK1 ATP6V0E1 ELOVL1
PCM1 MZT2A UQCRH FAXDC2 NDUFS1 ELP1 INPP1 ATP5MC3 RBM22 TXNDC9 SNRNP200 NPM1 POLE3 MAT2A JAKMIP2 YTHDF2 SEPTIN8 ATP6V1G1 TCF7 RPA2 RNF103-CHMP3 FBXO38 ADAM23 MED27 FBXW11
UBE2B FAM13B PRDX1 PPT1 GORASP2
